Gene list: DAPK1-IT1
Species: Homo sapiens
Database: Enrichr library lncHUB lncRNA Co-Expression
Set type: genes whose expression correlates most with the named gene across public RNA-seq samples
Resource: https://amp.pharm.mssm.edu/lnchub/

Genes (100):
- ZNF141 (zinc finger protein 141)
- VPS13A (vacuolar protein sorting 13 homolog A)
- VPS13C (vacuolar protein sorting 13 homolog C)
- FSCB (fibrous sheath CABYR binding protein)
- ZNF292 (zinc finger protein 292)
- OCLM
- LIMD1 (LIM domain containing 1)
- GDAP2 (ganglioside induced differentiation associated protein 2)
- ARL13A (ARF like GTPase 13A)
- GJA9 (gap junction protein alpha 9)
- ANKRD61 (ankyrin repeat domain 61)
- FAM47A (family with sequence similarity 47 member A)
- ZNF518A (zinc finger protein 518A)
- ANKRD36B (ankyrin repeat domain 36B)
- TAS2R13 (taste 2 receptor member 13)
- UBN2 (ubinuclein 2)
- KMT2C (lysine methyltransferase 2C)
- SLC9C1 (solute carrier family 9 member C1)
- TYW5 (tRNA-yW synthesizing protein 5)
- IQCM (IQ motif containing M)
- MAP3K2 (mitogen-activated protein kinase kinase kinase 2)
- SPDYE9 (speedy/RINGO cell cycle regulator family member E9)
- BLTP1 (bridge-like lipid transfer protein family member 1)
- ATAD2B (ATPase family AAA domain containing 2B)
- C11orf65 (chromosome 11 open reading frame 65)
- TAS2R20 (taste 2 receptor member 20)
- PHC3 (polyhomeotic homolog 3)
- ZNF808 (zinc finger protein 808)
- CCSER1 (coiled-coil serine rich protein 1)
- AGO3 (argonaute RISC catalytic component 3)
- VPS13B (vacuolar protein sorting 13 homolog B)
- BAZ2B (bromodomain adjacent to zinc finger domain 2B)
- ZBTB37 (zinc finger and BTB domain containing 37)
- TNRC6B (trinucleotide repeat containing adaptor 6B)
- ADAM20 (ADAM metallopeptidase domain 20)
- TAS2R31 (taste 2 receptor member 31)
- NHLRC2 (NHL repeat containing 2)
- USP34 (ubiquitin specific peptidase 34)
- KMT2A (lysine methyltransferase 2A)
- INO80D (INO80 complex subunit D)
- ZNF207 (zinc finger protein 207)
- LCOR (ligand dependent nuclear receptor corepressor)
- CPLANE1 (ciliogenesis and planar polarity effector complex subunit 1)
- WDR74 (WD repeat domain 74)
- SMG1 (SMG1 nonsense mediated mRNA decay associated PI3K related kinase)
- MBD5 (methyl-CpG binding domain protein 5)
- ZNF493 (zinc finger protein 493)
- POU5F2 (POU domain class 5, transcription factor 2)
- FSIP2 (fibrous sheath interacting protein 2)
- GPR52 (G protein-coupled receptor 52)
- EBLN2 (endogenous Bornavirus like nucleoprotein 2)
- SMAD5 (SMAD family member 5)
- GCNT7 (glucosaminyl (N-acetyl) transferase family member 7)
- ANKRD36C (ankyrin repeat domain 36C)
- ZNF66 (zinc finger protein 66)
- NFAT5 (nuclear factor of activated T cells 5)
- ARID1B (AT-rich interaction domain 1B)
- ZNF852 (zinc finger protein 852)
- TAS2R30 (taste 2 receptor member 30)
- ZNF26 (zinc finger protein 26)
- SPDYE5 (speedy/RINGO cell cycle regulator family member E5)
- HELZ (helicase with zinc finger)
- NKTR (natural killer cell triggering receptor)
- SPAM1 (sperm adhesion molecule 1)
- TAS2R50 (taste 2 receptor member 50)
- ATM (ATM serine/threonine kinase)
- ZNF451 (zinc finger protein 451)
- TAMM41 (TAM41 mitochondrial translocator assembly and maintenance homolog)
- PBOV1 (prostate and breast cancer overexpressed 1)
- TAS2R46 (taste 2 receptor member 46)
- SPDYE16 (speedy/RINGO cell cycle regulator family member E16)
- TAS2R19 (taste 2 receptor member 19)
- C6orf163 (chromosome 6 open reading frame 163)
- ANKAR (ankyrin and armadillo repeat containing)
- SHPRH (SNF2 histone linker PHD RING helicase)
- SPDYE2 (speedy/RINGO cell cycle regulator family member E2)
- SPDYE1 (speedy/RINGO cell cycle regulator family member E1)
- BRAF (B-Raf proto-oncogene, serine/threonine kinase)
- N4BP2L2 (NEDD4 binding protein 2 like 2)
- BRWD1 (bromodomain and WD repeat domain containing 1)
- TAS2R4 (taste 2 receptor member 4)
- RC3H1 (ring finger and CCCH-type domains 1)
- BTBD18 (BTB domain containing 18)
- SPATA31G1 (SPATA31 subfamily G member 1)
- DDHD1 (DDHD domain containing 1)
- ZNF484 (zinc finger protein 484)
- BTAF1 (B-TFIID TATA-box binding protein associated factor 1)
- ZNF91 (zinc finger protein 91)
- SPDYE2B (speedy/RINGO cell cycle regulator family member E2B)
- TAS2R3 (taste 2 receptor member 3)
- SLC60A2 (solute carrier family 60 member 2)
- ANKRD36 (ankyrin repeat domain 36)
- SUMO4 (small ubiquitin like modifier 4)
- CD200R1L (CD200 receptor 1 like)
- ZNF460 (zinc finger protein 460)
- PROX2 (prospero homeobox 2)
- ASIC5 (acid sensing ion channel subunit family member 5)
- TEX47 (testis expressed 47)
- BIRC6 (baculoviral IAP repeat containing 6)
- TAS2R43 (taste 2 receptor member 43)
